# SKI (SKI proto-oncogene)

Organism: Homo sapiens
Source: ChEA3 tissue library, hematopoietic
Content: genes co-expressed with the factor in samples of this tissue

Co-expressed genes (300):
ERF, SCAF1, PLEC, ACTN4, NACC1, CSNK1D, ATN1, SDF4, MTSS2, TGFB1, SBNO2, REXO1, MGAT4B, PRR12, ZNF598, PLEKHM2, ANAPC2, HNRNPUL1, PRRC2A, NCOR2, FURIN, TMEM259, CIC, ABHD17A, DCAF15,
CLPTM1, ARHGDIA, FLNA, DVL1, PPAN-P2RY11, ATP2A2, MYH9, RAB35, MTA1, RARA, ATXN2L, MAP7D1, CHPF2, PCNX3, KDM5C, HNRNPL, PTBP1, BCL9L, KHSRP, SRRM2, EIF4G1, PPP6R1, FBRS, RP11-958N24.1, RASA3,
CSNK1G2, NSMF, INPPL1, U2AF2, PBX2, GNB1, PHRF1, DNM2, ATP1A1, KDM6B, PPP1R9B, ZNF865, NFE2L1, CNOT12, SF3A2, ARHGEF2, AP3D1, POLR2A, KLF16, HNRNPUL2-BSCL2, TNRC18, FBXL19, ZNF768, MIDN, ZNF777,
SENP3, LAMP1, AKT1, RAB5C, BAG6, ATXN7L3, TRAF7, NELFB, GANAB, PKD1P1, SEC61A1, FGFRL1, APH1A, HSF1, CNOT3, NEURL4, ENG, YKT6, KMT2D, SCRIB, UBALD1, NOTCH1, ARFGAP1, NIBAN2, GATAD2A,
DOT1L, CENPB, EEF2, GRINA, SNRNP70, PPP1R12C, QSOX1, POFUT2, CAPN15, MARK2, RALGDS, CTC-281F24.5, EIF4H, SBF1, SRCAP, NOP9, LMF2, RAPGEF1, NDOR1, PRR7, ILF3, RPS2, GSK3A, ABHD16B, ZNF316,
MAZ, PNPLA2, SLC16A3, STX1A, CLSTN1, SLC39A7, FSCN1, ZDHHC8, SCYL1, SEC16A, PIEZO1, PKN1, CLASRP, UPF1, LZTS2, DNAJC5, RP11-1212A22.1, SH3BP5L, RAVER1, DAZAP1, TTYH3, PTPN23, ACIN1, MYO9B, SLC7A5,
LENG8, FZR1, RRBP1, CLCN7, NRBP2, MAPK8IP3, SF1, SREBF1, RP11-5A19.5, YBX1, MTA2, GAL3ST2, SART1, G6PD, SLC6A6, TRIM28, ELK1, CHMP4B, CMIP, MSN, LMNA, POM121, FOSL2, NDST1, CHERP,
USP19, LRFN4, SPSB1, CLUH, PNPLA6, CEP170B, CALM3, RAI1, TELO2, UBE2M, ISY1-RAB43, CEP131, HDGF, CCAR2, ZBTB12, IRAK1, EMD, ELF4, CEBPB, RP11-343C2.11, GNB2, ZNF646, RIN3, ESRRA, FMNL1,
TBC1D9B, NOP53, RBM42, RALY, SNPH, SEMA3F, PSMD3, SURF4, TSC22D4, USF2, PGAP6, CCDC106, KLF13, HMGA1, PCBP4, KIFC2, DLST, CARM1, RXRB, LASP1, MBOAT7, LPCAT1, STRN4, MMP14, LSM14B,
DDX39B, LMNB2, KCNAB2, ANPEP, ZC3H7B, EIF5A, ITGB1, MAST2, DGCR2, DLG4, TRAF4, LEMD2, NOMO1, ACADVL, ZYX, SH3PXD2B, PPDPF, ITPR3, EIF4A1, FOXP4, EFHD2, TLN1, DYNLL2, ATP13A1, ZNF512B,
TAOK2, ITGA5, SUPT5H, PPP3R1, SREBF2, EHD1, TMEM129, FAM168B, OGFR, MINK1, PIM3, GJD3, SNAPC2, TNIP1, SUPT6H, FBRSL1, MRC2, ARHGEF1, TLE5, SZRD1, MLLT1, ZNF219, SSBP4, SH3GL1, TMEM164,
GRK2, TFE3, MAML1, SLC52A2, SLC4A2, HDAC10, PRPF19, BTBD2, METRNL, INTS1, HNRNPUL2, SF3A1, VEGFA, RNF166, CHD3, GNAI2, GGN, CERS2, PLXNA1, VIM, DYNC1H1, AMDHD2, ACAP3, LRP5, MAFG
